Organism: Rattus norvegicus
Source: Rat Genome Database disease ontology annotations
Evidence codes: ISO sequence orthology

Genes annotated directly (10):
- Ctcf (CCCTC-binding factor): ISO from CTD PMID:24056718; ISO from ClinVar PMID:27993330
- Dcaf7 (DDB1 and CUL4 associated factor 7): ISO from CTD PMID:24056718
- Ezh2 (enhancer of zeste 2 polycomb repressive complex 2 subunit): ISO from CTD PMID:24056718
- Gata1 (GATA binding protein 1): ISO PMID:14636651; ISO from ClinVar PMID:16783379
- Jak1 (Janus kinase 1): ISO from ClinVar PMID:27993330
- Kansl1 (KAT8 regulatory NSL complex subunit 1): ISO from CTD PMID:24056718
- Nras (NRAS proto-oncogene, GTPase): ISO from ClinVar PMID:17332249; ISO from CTD PMID:24056718
- Rad21 (RAD21 cohesin complex component): ISO from CTD PMID:24056718; ISO from ClinVar PMID:27993330
- Stag2 (STAG2 cohesin complex component): ISO from CTD PMID:24056718
- Tp53 (tumor protein p53): ISO from CTD PMID:24056718

Disease: myeloid leukemia associated with Down Syndrome
An acute megakaryocytic leukemia occurring in children with Down syndrome and that has material basis in mutation in the GATA1 gene.
Identifier: DOID:0080798
Synonyms: ACUTE MEGAKARYOBLASTIC LEUKEMIA IN DOWN SYNDROME; megakaryoblastic leukemia of Down syndrome
Parent terms: is a Down syndrome; is a syndrome; is a acute megakaryocytic leukemia
